transmembrane receptor protein tyrosine kinase adaptor activity
Rattus norvegicus, Gene Ontology annotations

The binding activity of a molecule that brings together a transmembrane receptor protein tyrosine kinase and one or more other molecules, permitting them to function in a coordinated way.

Identifier: GO:0005068
Synonyms: transmembrane receptor protein tyrosine kinase adaptor protein activity
Parent terms: is a signaling receptor complex adaptor activity; is a receptor tyrosine kinase binding
Aspect: molecular function
Evidence codes: IBA biological aspect of ancestor; IEA electronic annotation; IMP mutant phenotype; ISO sequence orthology; ISS sequence or structural similarity; TAS traceable author statement

Genes annotated directly (15):
- Dok2 (docking protein 2): enables, IBA; ISO
- Frs2 (fibroblast growth factor receptor substrate 2): enables, IEA; ISO
- Frs3 (fibroblast growth factor receptor substrate 3): enables, IBA
- Gab2 (GRB2-associated binding protein 2): enables, ISS; IBA; ISO
- Grb2 (growth factor receptor bound protein 2): enables, ISO
- Irs1 (insulin receptor substrate 1): enables, IMP PMID:18285345; IBA; IEA; ISO
- Irs2 (insulin receptor substrate 2): enables, IBA; IEA; ISO
- Irs3 (insulin receptor substrate 3): enables, IBA
- Irs4 (insulin receptor substrate 4): enables, IEA
- Pag1 (phosphoprotein membrane anchor with glycosphingolipid microdomains 1): enables, TAS PMID:11859092
- Sh2b1 (SH2B adaptor protein 1): enables, IBA
- Sh2b2 (SH2B adaptor protein 2): enables, IBA; ISO
- Shc1 (SHC adaptor protein 1): enables, ISO
- Stap1 (signal transducing adaptor family member 1): enables, ISO
- Tradd (TNFRSF1A-associated via death domain): enables, IBA; ISO
